Organism: Rattus norvegicus
Source: Reactome, Enrichment Map gene sets
Note: members projected from human orthologs

Genes (64):
Nup205 Tpr Tpi1 Pgm2l1 Pfkp Gck Ndc1 Nup37 Gnpda1 Nup214 ENSRNOG00000066746 Hk2 Pfkfb1 Pgam2 Eno4 Gapdh Aldoc Bpgm Pgam1 Nup153 Pfkfb4 Nup155 Ranbp2 Aaas Nup62
Adpgk Rae1 Nup98 Nup210 Gapdhs Sec13 Nup93 Pfkfb3 Nup35 Hk1 Nup42 Pfkl Aldob Nup88 Nup160 Nup107 Nup133 Gpi Tpi1l2 Pgk2 Nup85 Gnpda2 Aldoa Eno2 Pgk1
Eno3 Pklr Nup50 Nup43 Nup54 Hkdc1 Pkml1 Pfkm Pom121 Pfkfb2 Nup58 Gckr Nup188 Hk3

Pathway: Glycolysis
Identifier: R-RNO-70171.1
